U box domain
Homo sapiens, Enrichr library InterPro Domains 2019

Set type: genes whose proteins contain a domain or belong to a family
Resource: https://www.ebi.ac.uk/interpro/

Genes (9):
STUB1 PRPF19 RBBP6 WDSUB1 UBOX5 UBE4B UBE4A TRIM21 PPIL2
